# DNA topoisomerase type II (double strand cut, ATP-hydrolyzing) activity

Organism: Sus scrofa
Source: Gene Ontology annotations
Aspect: molecular function
Evidence codes: IBA biological aspect of ancestor; IEA electronic annotation; ISS sequence or structural similarity

Catalysis of a DNA topological transformation by transiently cleaving a pair of complementary DNA strands to form a gate through which a second double-stranded DNA segment is passed, after which the severed strands in the first DNA segment are rejoined, driven by ATP hydrolysis. The enzyme changes the linking number in multiples of 2.

Genes annotated directly (3):
- SPO11 (SPO11 initiator of meiotic double strand breaks): enables, IEA
- TOP2A (DNA topoisomerase II alpha): enables, IEA; ISS
- TOP2B (DNA topoisomerase II beta): enables, IEA; IBA

Identifier: GO:0003918
Synonyms: DNA topoisomerase type II activity
Parent terms: is a DNA topoisomerase activity; is a ATP-dependent activity, acting on DNA
